mir888
Homo sapiens, Harmonizome dataset GeneRIF Biological Term Annotations

microRNA 888. microRNAs (miRNAs) are short (20-24 nt) non-coding RNAs that are involved in post-transcriptional regulation of gene expression in multicellular organisms by affecting both the stability and translation of mRNAs. miRNAs are transcribed by RNA polymerase II as part of capped and polyadenylated primary transcripts (pri-miRNAs) that can be either protein-coding or non-coding. The primary transcript is cleaved by the Drosha ribonuclease III enzyme to produce an approximately 70-nt stem-loop precursor miRNA (pre-miRNA), which is further cleaved by the cytoplasmic Dicer ribonuclease to generate the mature miRNA and antisense miRNA star (miRNA*) products. The mature miRNA is incorporated into a RNA-induced silencing complex (RISC), which recognizes target mRNAs through imperfect base pairing with the miRNA and most commonly results in translational inhibition or destabilization of the target mRNA. The RefSeq represents the predicted microRNA stem-loop. [provided by RefSeq, Sep 2009] (NCBI Entrez Gene Database, 100126306)

Set type: biological term
Association: gene-biological term associations from literature-supported statements describing functions of genes
Measurement: association by literature curation

Genes (2):
CDH1, MIR888
